Organism: Canis lupus familiaris
Source: Gene Ontology annotations
Aspect: biological process
Evidence codes: ISS sequence or structural similarity

Genes annotated directly (1):
- DSTYK: involved in, ISS

Further genes annotated to more specific terms (5):
- RHOA (ras homolog family member A)
- PDGFB (platelet derived growth factor subunit B)
- RAPGEF2 (Rap guanine nucleotide exchange factor 2)
- FGF1 (fibroblast growth factor 1)
- LEP (leptin)

GO term: positive regulation of kinase activity
Any process that activates or increases the frequency, rate or extent of kinase activity, the catalysis of the transfer of a phosphate group, usually from ATP, to a substrate molecule.
Identifier: GO:0033674
Synonyms: up regulation of kinase activity; up-regulation of kinase activity; upregulation of kinase activity
Parent terms: is a positive regulation of phosphorylation; is a positive regulation of catalytic activity; is a regulation of kinase activity
Child terms with annotated genes: positive regulation of protein kinase activity (5)
